delta-tocopherol
Homo sapiens, Harmonizome dataset CTD Gene-Chemical Interactions

A tocopherol in which the chroman-6-ol core is substituted by a methyl group at position 8. It is found particularly in maize (corn) oil and soya bean (soybean) oils. (Chemical Entities of Biological Interest Ontology, CHEBI_47772)

Link: http://ctdbase.org/detail.go?type=chem&acc=C479072
Set type: chemical
Association: gene-chemical associations by manual literature curation
Measurement: association by literature curation

Genes (8):
CASP3, ESR1, HMOX1, NFE2L2, NQO1, PCNA, PPARG, PTGS2
